Relations of Homo sapiens ZNF77 in curated interaction databases, through Pathway Commons

ZNF77 interacts with CUL3 (BioGRID) [PMID 35563538]; DDX39A (BioGRID) [PMID 32393512]; ELAVL1 (BioGRID) [PMID 19322201]; FBLN2 (BioGRID) [PMID 33961781]; FBLN5 (BioGRID) [PMID 33961781]; FTO (IntAct/BioGRID) [PMID 32296183]; LDLRAD1 (BioGRID) [PMID 33961781]; LTBP2 (BioGRID) [PMID 33961781]; MBD3L1 (IntAct/BioGRID) [PMID 32296183]; METTL27 (IntAct/BioGRID) [PMID 32296183]; NICN1 (IntAct/BioGRID) [PMID 32296183]; OC90 (BioGRID) [PMID 33961781]; OIT3 (BioGRID) [PMID 33961781]; PRDX3 (IntAct/BioGRID) [PMID 32296183]; RSPO4 (IntAct/BioGRID) [PMID 32296183]; RUSC1 (IntAct/BioGRID) [PMID 32296183]; TNIP2 (BioGRID) [PMID 27609421]; TRIM28 (IntAct/BioGRID) [PMID 28514442, 33961781]; VWCE (IntAct/BioGRID) [PMID 28514442, 33961781]; YTHDC1 (BioGRID) [PMID 34048709].